TFDP2 (transcription factor Dp-2)
Homo sapiens, ChEA3 tissue library, brain

Content: genes co-expressed with the factor in samples of this tissue

Co-expressed genes (300):
AC009965.1, REXO1L11P, C4BPAP2, ICOS, KRT43P, RP11-548K12.2, RPL3P6, CNTRL, PPIA, RP11-81H14.3, CTD-3145H4.1, RP3-467N11.2, RP3-334F4.2, RP11-760D2.7, UTP25, POM121L1P, UBIAD1, TSLIG2, TSTD2, PRKRIP1, PDIA6, RPL12P28, COIL, RPL7P15, FCRL1,
PIWIL1, PIWIL3, CADPS, RBMXP1, RANBP2, ACVR1B, HMGB3P22, CHD7, CEBPZOS, LUC7L3, RP11-73B8.1, LILRA6, CTD-3088G3.8, CES1P1, HNRNPA1, SH2D3A, DLL1, OTUD6A, RPL21P106, MSI1, RP11-83J16.3, RP11-476J6.1, AC005176.2, MIPEPP3, CBX3,
SNRNP35, ADAMTS17, POU3F2, RP1-154J13.3, CFAP20, MCOLN2, RANP9, HES6, MUC17, RP11-512N21.1, ODC1, IGF2BP1, RP13-619I2.2, OR10U1P, OR9K2, RP1-107N3.2, ADAM21, MEX3A, RP11-11A9.1, CEP19, RP11-338I24.1, PRPS1P1, ZNF738, RP13-977E11.1, ARL2BPP5,
ERVW-2, RP11-395I6.1, MEFV, ZNF462, UBTFL7, LSM8, OR56A7P, IL6RP1, IGDCC3, DEFA9P, RP11-369K17.2, CTD-2218K11.3, RP11-113A11.3, RP6-14C6.3, MTCO3P46, SERF1AP1, AD000091.3, TRDJ3, TCF3, EEF1A1P40, RP11-222O23.1, RP11-72M10.2, AC062016.2, SDHCP1, RP11-374I15.1,
RP11-107P7.1, RP11-359H3.4, KRTAP10-6, TRBV23OR9-2, OR2W4P, CTC-461H2.2, LRRN1, OR4K13, BUB1P1, OR6C69P, RP11-338O1.3, CASP8, RP11-56L13.4, KRTAP10-13P, FECHP1, RP11-160C18.4, RP11-321E2.12, SLC2AXP1, RP11-535E8.2, RP11-248E9.1, LA16C-2F2.5, OR4D7P, RP11-932O9.3, CYP2A7P1, TRBV24OR9-2,
MAGEA13P, RP11-541H12.1, OR6C1, MTND5P3, FCF1P9, RP11-710N8.3, TRAJ56, DUX4L8, RP11-93O14.1, RPL36P1, OR51A9P, ATG3P1, DEFB128, TRDJ4, RPS19P6, RP11-393K12.4, RP11-89A16.1, SNRPFP4, RP11-88L20.1, RP11-432M8.7, TRAV31, TRAJ20, KIR2DS5, AC010468.3, OR5AP1P,
POTEB2, RP11-1113L8.7, TRBV25OR9-2, RP11-397K18.1, RP11-960H2.1, FAM90A8, NIP7P1, RBM22P13, RP11-291O7.1, OR7G2, KRTAP25-1, RP11-244C20.2, GJD4, RP11-37O16.8, DEFB110, RP11-432M8.16, MTND5P34, HMGB2, MRPS6P4, RP11-325M4.2, RP11-44F21.4, RP11-80N2.2, OR4D2, RP11-654F3.1, RP11-406A20.5,
OR51H2P, RP11-432M8.20, DEFT1P, POLR3KP1, IGLJCOR18, RP11-790I12.3, CHEK2P5, MTCYBP9, RPL12P46, OR4K17, RP11-23A22.1, RP11-324E6.4, OR4R2P, LL22NC03-30E12.13, NDUFB4P9, OR5A2, MAGEB5, RPS17P17, RP11-505K1.1, RP13-34L8.8, USP9YP32, USP9YP7, AP1S2P1, CTD-2008P7.7, RP11-228O6.2,
PRAMEF30P, TOMM22P2, RP1-232L22__A.1, AC004062.2, RP11-864G5.7, GSTA12P, PPP1R26P5, RAC1P6, CTA-369K23.1, IGFL1P2, AC017019.1, RNASE8, RP11-138A23.1, RP11-435I3.1, DUX4L31, RP11-554D15.2, RP11-225B17.1, RP11-20B24.3, OR6K4P, TRAJ34, CSF2RBP1, RP5-905H7.4, CTD-2206N4.1, OR8L1P, OR51F1,
RP11-402P6.2, RP11-284L19.1, RP11-232A1.2, RP11-499P1.1, RBMY2GP, RBMY2EP, RP11-787P24.2, RP11-15D14.2, RPS27AP14, RP11-647P12.2, TRAJ18, RP5-1077B9.5, DEFB106A, ELL2P2, TAAR7P, TMEM239, OR5H1, RP11-43A1.1, DUSP21, OR4A3P, DEFB105B, RNF138P2, RP11-776A13.2, KLF3P2, KRTAP13-3,
IFNA16, RP11-609L23.3, TRBV22OR9-2, CRIPTOP1, RP1-321E8.4, OR9Q2, RP11-359P18.2, RP5-859I17.2, KRTAP9-7, TRAJ50, OR4A9P, CTD-2351A8.1, RP11-73B2.3, RP11-575M4.1, RP11-1072C15.7, NDUFB2P1, AC151960.1, RP11-678B3.1, OR10P1, RP11-373D7.1, OR10A7, RP5-1014O16.1, NME1P1, RP11-432M8.3, LL22NC03-23C6.12,
CDY19P, KRTAP9-4, CLUHP11, RP11-507A3.1, BTG3P1, RP4-813F11.3, OR4A4P, CHCHD2P4, IGLC4, IGLV3-7, SNRPGP16, XXBAC-BPG13B8.11, FTH1P9, RPS28P8, GARIN3P1, PUDPP3, AC012075.1, RP11-536P16.8, CTC-788C1.2, RP11-164O23.5, IGHV3-29, CNOT4P1, SLC20A1P3, IGLVV-66, OR2G3
